Gene list: Benzoates
Species: Homo sapiens
Database: Harmonizome dataset CTD Gene-Chemical Interactions
Description: A monocarboxylic acid anion obtained by deprotonation of the carboxy group of any benzoic acid. (Chemical Entities of Biological Interest Ontology, CHEBI_22718)
Link: http://ctdbase.org/detail.go?type=chem&acc=D001565
Set type: chemical
Association: gene-chemical associations by manual literature curation
Measurement: association by literature curation

Genes (9):
CXCL2, ESR1, GRIA1, GRIA2, GRIA3, GRIA4, GRIK1, GRIK2, IL1A
